Organism: Gallus gallus
Source: Gene Ontology annotations
Aspect: biological process
Evidence codes: IEA electronic annotation

Genes annotated directly (1):
- FGR (FGR proto-oncogene, Src family tyrosine kinase): involved in, IEA

Further genes annotated to more specific terms (1):
- SNX4 (sorting nexin 4)

GO term: positive regulation of mast cell degranulation
Any process that activates or increases the frequency, rate or extent of mast cell degranulation.
Identifier: GO:0043306
Synonyms: positive regulation of mast cell granule exocytosis; up regulation of mast cell degranulation; up-regulation of mast cell degranulation; upregulation of mast cell degranulation
Parent terms: is a positive regulation of leukocyte degranulation; is a regulation of mast cell degranulation
Regulates: positively regulates mast cell degranulation
Child terms with annotated genes: positive regulation of histamine secretion by mast cell (1)
